Organism: Sus scrofa
Source: Gene Ontology annotations
Aspect: biological process
Evidence codes: IBA biological aspect of ancestor; IEA electronic annotation

Genes annotated directly (1):
- CNNM4: involved in, IBA

Genes annotated directly: involved in, IEA (6):
- NIPA2
- NIPAL3 (NIPA like domain containing 3)
- SLC41A1 (solute carrier family 41 member 1)
- SLC41A2 (solute carrier family 41 member 2)
- SLC41A3 (solute carrier family 41 member 3)
- TRPM7 (transient receptor potential cation channel subfamily M member 7)

Genes annotated directly: involved in, IEA; IBA (4):
- NIPAL1 (NIPA like domain containing 1)
- NIPAL4 (NIPA like domain containing 4)
- NIPA1
- NIPAL2 (NIPA like domain containing 2)

Further genes annotated to more specific terms (10):
- MMGT1
- ZDHHC13 (zinc finger DHHC-type palmitoyltransferase 13)
- CNNM2
- TUSC3 (tumor suppressor candidate 3)
- TRPM6 (transient receptor potential cation channel subfamily M member 6)
- MRS2
- MAGT1
- A0A4X1VS71
- SLC11A1 (solute carrier family 11 member 1)
- TMEM94 (transmembrane protein 94)

GO term: magnesium ion transport
The directed movement of magnesium (Mg) ions into, out of or within a cell, or between cells, by means of some agent such as a transporter or pore.
Identifier: GO:0015693
Parent terms: is a metal ion transport
Child terms with annotated genes: magnesium ion transmembrane transport (20)
